GTPase activity
Candidozyma auris, Gene Ontology annotations

Catalysis of the reaction: GTP + H2O = GDP + H+ + phosphate.

Identifier: GO:0003924
Parent terms: is a ribonucleoside triphosphate phosphatase activity
Aspect: molecular function
Evidence codes: IEA electronic annotation; IMP mutant phenotype

Genes annotated directly (1):
- RAS1 (Ras family GTPase RAS1): enables, IMP PMID:37671881

Genes annotated directly: enables, IEA (72):
- B9J08_003894
- B9J08_004147
- B9J08_005115
- CJI97_003337
- CJI97_003961
- CJI97_000431
- CJI97_003040
- CJI97_001749
- CJI97_002754
- CJI97_004871
- B9J08_002399
- CJI97_004295
- CJI97_003742
- CJI97_004873
- CJI97_000087
- CJI97_003907
- B9J08_000287
- CJI97_000300
- CJI97_003177
- B9J08_003610
- CJI97_003313
- CJI97_002827
- B9J08_000187
- B9J08_003262
- CJI97_002661
- B9J08_003361
- B9J08_004231
- CJI97_005114
- CJI97_001162
- CJI97_005039
- CJI97_000103
- CJI97_004928
- CJI97_004051
- B9J08_000912
- CJI97_001943
- CJI97_004953
- CJI97_001560
- CJI97_000288
- B9J08_004524
- CJI97_003295
- B9J08_003834
- CJI97_003505
- CJI97_001830
- CJI97_003520
- CJI97_000167
- CJI97_001958
- CJI97_002688
- CJI97_000216
- B9J08_004319
- B9J08_000960
- CJI97_003672
- CJI97_001021
- CJI97_003202
- CJI97_001504
- CJI97_003402
- B9J08_003327
- CJI97_002279
- B9J08_004579
- CJI97_004210
- B9J08_002607
- B9J08_004294
- CJI97_000270
- CJI97_003320
- CJI97_003436
- CJI97_001429
- B9J08_001442
- CJI97_004037
- CJI97_003683
- B9J08_002009
- B9J08_002088
- CJI97_004127
- CJI97_004357
